# mesonephric tubule development

Organism: Homo sapiens
Source: Gene Ontology annotations
Aspect: biological process
Evidence codes: IEA electronic annotation; IEP expression pattern

The progression of a mesonephric tubule over time, from its initial formation to the mature structure. A mesonephric tubule is an epithelial tube that is part of the mesonephros.

Genes annotated directly (4):
- LHX1 (LIM homeobox 1): involved in, IEA
- PAX8 (paired box 8): involved in, IEA
- PKD1 (polycystin 1, transient receptor potential channel interacting): involved in, IEP PMID:11891195
- PKD2 (polycystin 2, transient receptor potential cation channel): involved in, IEP PMID:11891195

Further genes annotated to more specific terms (53):
SOX9, ARG2, PAX2, GDNF, HOXA11, GREM1, SMAD2, OSR1, SDC4, SLIT2, BMP2, FOXC1, NPNT, FGF2, CITED1, SMAD3, FGFR2, CAT, SFRP1, TCF21, NOG, FOXJ1, EPCAM, CER1, TGFB1,
ROBO2, TACSTD2, BMPER, SMAD5, SIM1, BMP7, SMAD6, HS3ST3B1, WNT11, SIX1, FGF1, WT1, BMP4, GATA3, TMEM59L, CRLF1, KIF26B, GPC3, SMAD1, SHH, MYC, SALL1, HS3ST3A1, HES1, CALB1,
HOXD11, SMAD7, FOXD1

Identifier: GO:0072164
Parent terms: is a tube development; is a mesonephric epithelium development
Child terms with annotated genes: ureteric bud development (56); anterior mesonephric tubule development (1); posterior mesonephric tubule development (2); mesonephric tubule morphogenesis (33); mesonephric duct development (6)
